nephrogenic mesenchyme development
Sus scrofa, Gene Ontology annotations

The biological process whose specific outcome is the progression of a nephrogenic mesenchyme from an initial condition to its mature state. This process begins with the formation of nephrogenic mesenchyme and ends with the mature structure. Nephrogenic mesenchyme is the tissue made up of loosely connected mesenchymal cells in the nephron.

Identifier: GO:0072076
Parent terms: is a kidney mesenchyme development; part of nephron development
Child terms with annotated genes: nephrogenic mesenchyme morphogenesis (2)
Aspect: biological process
Evidence codes: IEA electronic annotation

Genes annotated directly (1):
- FOXD1 (forkhead box D1): involved in, IEA

Further genes annotated to more specific terms (2):
BMP7, SMAD4
